Organism: Homo sapiens
Source: Probes & Drugs

Targets (4):
- ADRA1A (adrenoceptor alpha 1A): biochemical pActivity 7.52
- ADRA1B (adrenoceptor alpha 1B): biochemical pActivity 6.66
- ADRA1D (adrenoceptor alpha 1D): biochemical pActivity 7.52
- DRD2 (dopamine receptor D2): biochemical pActivity 6.83

Compound: PD092586
